Organism: Homo sapiens
Source: Enrichr library BioPlex 2017
Set type: proteins that physically interact with the named protein or belong to its complex
Resource: http://bioplex.hms.harvard.edu/

Genes (34):
ADAM9, ADAMTS2, AMIGO1, ASPHD2, ATP2B3, B2M, BPNT2, BTN2A1, BTN2A2, CANX, CHPT1, CNTNAP3B, DHFR2, DIPK1A, ECEL1, FCGRT, FKRP, GALNT12, GAS6, HLA-A, ITFG1, ITPRIP, KCNJ8, LNPK, LRP11,
MAN1A1, MAN1A2, NRSN2, PCYOX1L, PODXL2, TNFSF9, TOR1B, ULBP3, USP22

Gene list: CD1B
